Organism: Homo sapiens
Source: Harmonizome dataset DisGeNET Gene-Disease Associations
Set type: disease
Association: gene-disease associations curated from genetic association studies
Measurement: genetic association by data aggregation from genome-wide association and other genetic association studies

Genes (12):
- PIK3CB (phosphatidylinositol-4,5-bisphosphate 3-kinase catalytic subunit beta)
- LOXL4 (lysyl oxidase like 4)
- PDCD1 (programmed cell death 1)
- ESM1 (endothelial cell specific molecule 1)
- CTNNB1 (catenin beta 1)
- PIK3CA (phosphatidylinositol-4,5-bisphosphate 3-kinase catalytic subunit alpha)
- HSPD1 (heat shock protein family D (Hsp60) member 1)
- GLS (glutaminase)
- AREG (amphiregulin)
- EGFR (epidermal growth factor receptor)
- PIK3CG (phosphatidylinositol-4,5-bisphosphate 3-kinase catalytic subunit gamma)
- PIK3CD (phosphatidylinositol-4,5-bisphosphate 3-kinase catalytic subunit delta)

Gene list: Head And Neck Cancer Metastatic
Link: https://www.disgenet.org/browser/0/1/0/C0744619
